Organism: Homo sapiens
Source: Harmonizome dataset Reactome Pathways
Set type: pathway
Association: protein-pathway associations from curated pathways
Measurement: association by literature curation

Genes (23):
RPS27A, ANAPC1, UBE2E1, ANAPC5, BUB3, CDC23, UBA52, UBB, MAD2L1, UBC, ANAPC7, BUB1B, CDC16, CDC26, ANAPC4, CDC20, ANAPC10, CDC27, ANAPC2, UBE2D1, NEK2, ANAPC11, UBE2C

Gene set: APC-Cdc20 mediated degradation of Nek2A
Link: http://www.reactome.org/PathwayBrowser/#/R-HSA-179409
